Organism: Homo sapiens
Source: Harmonizome dataset GeneSigDB Published Gene Signatures
Set type: PubMedID
Association: gene-PubMedID associations by PubMedID of publication reporting gene signature
Measurement: association by data aggregation

Genes (15):
MIR103A1 MIR107 MIR181A1 MIR194-1 MIR19A MIR20B MIR222 MIR25 MIR34B MIR34C MIR449A MIR564 MIR661 MIR92A1 MIR92B

Gene list: 20068076-SuppTable9b
Study: PMID:20068076
Link: http://genesigdb.org/genesigdb/signaturedetail.jsp?signatureId=20068076-SuppTable9b
